Organism: Homo sapiens
Source: Harmonizome dataset HMDB Metabolites of Enzymes
Set type: metabolite
Association: protein-metabolite associations by manual literature curation
Measurement: association by literature curation

Genes (34):
CPT1B, APOA5, PLB1, MGLL, DGAT2, LPL, DGAT1, P4HB, CPT2, MOGAT2, APOB, APOA1, CETP, LIPF, SLC27A1, PNLIPRP1, PNLIP, LIPC, MOGAT3, PNPLA3, LIPA, APOC3, CPT1A, APOA4, APOE,
LIPG, PNLIPRP2, CD36, CEL, MOGAT1, MTTP, LIPE, CES1, PNPLA4

Gene list: TG(18:1(11Z)/20:0/20:5(5Z,8Z,11Z,14Z,17Z))
Link: http://www.hmdb.ca/metabolites/HMDB49173
